Organism: Drosophila melanogaster
Source: Gene Ontology annotations
Aspect: biological process
Evidence codes: IMP mutant phenotype

Genes annotated directly (8):
- B52 (B52): involved in, IMP PMID:25414008
- Rbp1 (RNA-binding protein 1): involved in, IMP PMID:25414008
- Rbp1-like (Rbp1-like): involved in, IMP PMID:25414008
- Rsf1 (Repressor splicing factor 1): involved in, IMP PMID:25414008
- SC35 (SR family splicing factor SC35): involved in, IMP PMID:25414008
- SF2 (Splicing factor 2): involved in, IMP PMID:25414008
- Srp54 (Splicing regulatory protein 54): involved in, IMP PMID:25414008
- x16 (x16 splicing factor): involved in, IMP PMID:25414008

GO term: regulation of transcriptional start site selection at RNA polymerase II promoter
Any process that modulates the rate, frequency or extent of a process involved in the selection of the specific location within the template strand of an RNA polymerase II promoter for hybridization of the cognate ribonucleotides and formation of first phosphodiester bond within the nascent transcript.
Identifier: GO:0001178
Synonyms: regulation of transcription start site selection at RNA polymerase II promoter
Parent terms: is a regulation of transcription, start site selection; is a regulation of transcription initiation by RNA polymerase II
Regulates: regulates transcriptional start site selection at RNA polymerase II promoter
